Phenotype: Pcv1 neuroblast
Species: Drosophila melanogaster
Database: FlyBase phenotype annotations (phenotypic class, or the anatomical structure affected)
Description: Neuroblast 1 of the ventral central protocerebrum.
Identifier: FBbt:00006000
Parent terms: is a ventral central protocerebral neuroblast

Genes whose perturbation gives this phenotype (1):
- vnd (ventral nervous system defective): vnd<6> (embryonic stage 11) PMID:17038517; vnd<6> (embryonic stage 9) PMID:17038517
